GO term: negative regulation of mitochondrial depolarization
Species: Gallus gallus
Database: Gene Ontology annotations
Description: Any process that stops, prevents, or reduces the frequency, rate or extent of the change in the membrane potential of the mitochondria from negative to positive.
Identifier: GO:0051902
Synonyms: down regulation of mitochondrial depolarization; down-regulation of mitochondrial depolarization; downregulation of mitochondrial depolarization
Parent terms: is a regulation of mitochondrial depolarization; is a negative regulation of membrane depolarization
Regulates: negatively regulates mitochondrial depolarization
Aspect: biological process
Evidence codes: IEA electronic annotation; ISS sequence or structural similarity

Genes annotated directly (2):
- ALB (albumin): involved in, IEA; ISS
- SRC (SRC proto-oncogene, non-receptor tyrosine kinase): involved in, IEA
